GO term: kainate selective glutamate receptor activity
Species: Rattus norvegicus
Database: Gene Ontology annotations
Description: An ionotropic glutamate receptor activity that exhibits fast gating by glutamate, acts by opening a cation channel permeable to sodium and potassium, and for which kainate is an agonist.
Identifier: GO:0015277
Parent terms: is a glutamate-gated receptor activity; is a potassium channel activity; is a ligand-gated sodium channel activity
Aspect: molecular function
Evidence codes: IBA biological aspect of ancestor; IDA direct assay; IEA electronic annotation; ISO sequence orthology; NAS non-traceable author statement; TAS traceable author statement

Genes annotated directly (6):
- Grik4 (glutamate ionotropic receptor kainate type subunit 4): enables, TAS PMID:7527545; IBA
- Grik5 (glutamate ionotropic receptor kainate type subunit 5): enables, IDA PMID:12080343; IBA; ISO
- Gria2 (glutamate ionotropic receptor AMPA type subunit 2): enables, IDA PMID:21846932
- Grik2 (glutamate ionotropic receptor kainate type subunit 2): enables, IDA PMID:1648177; IDA PMID:7681676; IBA; IEA; 1 more
- Grik1 (glutamate ionotropic receptor kainate type subunit 1): enables, IDA PMID:12873388; IDA PMID:17395219; IBA; ISO
- Grik3 (glutamate ionotropic receptor kainate type subunit 3): enables, IBA; ISO

Complexes and other annotated entities (12):
- GluK1-GluK2 glutamate ionotropic kainate-type receptor complex: enables, NAS PMID:34706237
- GluK2-GluK3 glutamate ionotropic kainate-type receptor complex: enables, NAS PMID:34706237
- GluK2-GluK5 glutamate ionotropic kainate-type receptor complex: enables, NAS PMID:34706237
- GluK1-GluK5 glutamate ionotropic kainate-type receptor complex: enables, NAS PMID:34706237
- GluK2 glutamate ionotropic kainate-type receptor complex: enables, NAS PMID:21893069
- GluK1-GluK3 glutamate ionotropic kainate-type receptor complex: enables, NAS PMID:34706237
- GluK3 glutamate ionotropic kainate-type receptor complex: enables, IDA PMID:23141068
- GluK3-GluK5 glutamate ionotropic kainate-type receptor complex: enables, NAS PMID:34706237
- GluK1-GluK2-GluK5 glutamate ionotropic kainate-type receptor complex: enables, NAS PMID:34706237
- GluK1-GluK2-GluK3-GluK5 glutamate ionotropic kainate-type receptor complex: enables, NAS PMID:34706237
- GluK1-GluK3-GluK5 glutamate ionotropic kainate-type receptor complex: enables, NAS PMID:34706237
- GluK1 glutamate ionotropic kainate-type receptor complex: enables, IDA PMID:23141068
